# PMS2

Organism: Homo sapiens
Source: miEAA, NPInter mature

microRNAs (3):
hsa-miR-96-5p hsa-miR-587 hsa-miR-324-3p
